Organism: Mus musculus
Source: Gene Ontology annotations
Aspect: biological process
Evidence codes: IDA direct assay; IMP mutant phenotype; ISO sequence orthology; ISS sequence or structural similarity

Genes annotated directly (9):
- Ddx5 (DEAD box helicase 5): involved in, ISO
- Dicer1 (dicer 1, ribonuclease type III): acts upstream of or within, IMP PMID:17613256
- Mir24-1 (microRNA 24-1): acts upstream of or within, IDA PMID:17613256; IMP PMID:17613256
- Mir93 (microRNA 93): acts upstream of or within, IDA PMID:17613256; IMP PMID:17613256
- Bcl2 (B cell leukemia/lymphoma 2): involved in, IDA PMID:16950491
- Gm11772 (predicted gene 11772): involved in, IMP PMID:31623059
- Mir24-2 (microRNA 24-2): acts upstream of or within, IDA PMID:17613256; IMP PMID:17613256
- Ppia (peptidylprolyl isomerase A): involved in, ISS; ISO
- Mir378a (microRNA 378a): acts upstream of or within, IDA PMID:17613256

Further genes annotated to more specific terms (73):
Oas3, Hacd3, Cnot7, Trim28, Isg15, Vapb, Rad23a, Slpi, Eif2ak2, Notch1, Oas1f, Ppid, Top2a, Ifitm1, Trim6, Zfp809, Oas2, Oas1d, Adar, Inpp5k, Ifi207, Trim38, Ppih, Tmem39a, Banf1,
Ifitm2, Aicda, Mavs, Srpk2, Ifitm6, Pkn2, Tarbp2, Oas1a, Bst2, Gbp7, Ilf3, Znfx1, Ddb1, Rsad2, Stau1, Ifih1, Prox1, N4bp1, Adarb1, Setdb1, Srpk1, Oasl1, Nr5a2, Ifnb1, Rnasel,
Tnf, Plscr1, Ifitm3, Fkbp6, Pde12, Larp1, Shfl, Ifitm7, Ifnl3, Apobec3, Ltf, Top2b, Ccl5, Oas1e, Ddx3x, Zc3hav1, Isg20, Hmga2, Fam111a, Oas1h, Ppie, Oas1c, Oasl2

GO term: regulation of viral genome replication
Any process that modulates the frequency, rate or extent of viral genome replication.
Identifier: GO:0045069
Parent terms: is a regulation of viral life cycle
Regulates: regulates viral genome replication
Child terms with annotated genes: positive regulation of viral genome replication (27); negative regulation of viral genome replication (50); regulation of single stranded viral RNA replication via double stranded DNA intermediate (9)
